GO0005689 u12 type spliceosomal complex
Mus musculus, miEAA, miRWalk GO mature

microRNAs (5):
- mmu-miR-190a-5p
- mmu-miR-216a-5p
- mmu-miR-181a-5p
- mmu-miR-149-5p
- mmu-miR-136-5p
